Organism: Homo sapiens
Source: ChEA3, GTEx co-expression library
Content: the 300 genes whose expression follows the factor's most closely across GTEx samples

Co-expressed genes (300):
FAM238A, SIRPD, FAM209A, FAM209B, CMTM1, SPATC1, SLC26A8, CATSPER1, SOFU1, SLC22A14, CFAP92, ARRDC5, GARIN1A, ZNF646, DRICH1, VRK3, ROPN1L, ISG20L2, C12orf42, GK3, ARMC12, ZNF487, DPEP2NB, CMTM2, CEP295NL,
RSPH9, C2orf42, HSPA1L, ZMYND15, RGSL1, PHKG2, EGLN2, IRAG1-AS1, APH1B, TSPAN16, ATP6V1E2, ZNF683, LINC01191, CFAP97D1, RPGRIP1, TMEM270, DRC7, FBXO24, RFPL3S, CCDC27, GOLGA2P9, CIMIP4, ZNF200, LOXHD1, TSSK4,
PROCA1, TBC1D28, SPACA7, SPACDR, SWT1, OR2H1, SUN5, BTG4, TULP2, SPACA1, WDR53, FNDC11, CSNK1G2-AS1, CPA5, ACRBP, PLCZ1, CALR3, C16orf90, H3-5, VCF1, LRRC74A, PDCL2, SUN3, LYZL2, CNBD2,
DDX20, JARID2-AS1, LINC00927, IRGC, CHCT1, FAM221B, RNF138, LEF1-AS1, TEKT5, ZC3H11D, TBATA, TEX22, GTSF1, GARIN1B, TMCO2, C11orf65, SPACA4, LYZL1, RNF32, LINC01890, LYZL4, SMG7-AS1, TBC1D21, IQCF1, ANKMY1,
TSKS, SPMAP2, C9orf153, ACTL9, LINC01095, CSMD2-AS1, GARIN5B, SAXO4, ACRV1, PFN4, ERICH2, RNF148, ACTRT2, SAXO1, CCDC70, SPATA19, ACTRT3, MED26, ACTL7B, IZUMO2, FTMT, UBL4B, NUTM1, CCT8L2, BRAP,
SPATA31G1, ZNRF4, GTSF1L, CCDC185, SPACA3, TMEM210, DNAJB8, ADAM29, ZFAND4, ZBTB20-AS1, SPATA33, EQTN, LINC01304, CCDC54, RNF151, GARIN3, CCDC116, C9orf43, TXNDC2, DAB1-AS1, SPMIP3, GARIN2, C20orf141, C16orf96, PABPC3,
LRRC36, TESMIN, ACTL10, FAM229A, ODF2, LINC01471, PWRN2, C1orf56, TMEM191C, ACTL7A, PHF7, IQCF3, IGSF11-AS1, ASB17, GAPDHS, HSF2BP, PRSS54, GALNTL5, PRR30, FAM217A, CIMIP2A, TEX38, CCDC182, TRIML1, BOD1L2,
NT5C1B, CASC16, UBQLN3, PRSS37, NOXRED1, SPMIP4, RNF133, FAM186B, SRRM5, LINC00658, IQCN, KLHL10, SAMD15, CCDC196, HENMT1, CFAP184, TEKT3, TCP11, PPP1R2B, YBX2, CCIN, ADAD1, LRRC18, NUP214, RPL10L,
TSGA13, PCSK4, DEUP1, FANCD2OS, MARCHF10, SEPTIN12, SPATA31F1, SOX30, LARGE-AS1, BPIFA3, CIBAR1P2, HMGB4, SPATA31D1, SPEM1, SPATA31J1, FSCB, SPATS1, TSACC, TEX55, SPATA46, ABHD1, CCDC157, DDI1, EHD1, SPDYA,
LINC02583, MIR663AHG, CAPZA3, TMEM239, LRWD1, CCDC87, ROPN1, EFCAB6, PP2D1, CCDC89, TPD52L3, TEX44, SPATA31D5P, CATSPERZ, UBQLNL, TTC16, CATSPER4, IQCF2, PAPOLB, PIPSL, SPZ1, TTLL10, GOLGA6L7, CST13P, TNP1,
ROPN1B, TEX35, LEMD1, MAEL, IL13, SPATA3-AS1, PLSCR2, C16orf82, FNDC8, ERICH6, SPATA31D3, FIMP1, SSMEM1, SPATA42, GK2, MMEL1, SCP2D1, STPG3, TEX51, SPATA12, TLE4, ERVW-1, STPG4, LINC02901, WBP2NL,
CABYR, C10orf62, TSBP1, LINC00347, SMKR1, CRISP2, CCNY, H1-7, PHACTR2-AS1, RGPD3, INSL6, C1orf185, ATP1A4, CDIPTOSP, MROH5, BANF2, SLCO6A1, TBC1D3P2, CATSPERT, DNAJC5B, ZPBP, FREY1, DSCR8, MS4A6E, TIMD4

Transcription factor: ZNF705A (zinc finger protein 705A)
